# protein localization to microtubule

Organism: Homo sapiens
Source: Harmonizome dataset GO Biological Process Annotations
Set type: biological process
Association: gene-biological process associations from curated gene annotations
Measurement: association by literature curation

A process in which a protein is transported to, or maintained at, a microtubule. (Gene Ontology, GO_0035372)

Genes (8):
CHAMP1, CRIPT, DIAPH1, DVL1, GSK3B, MAPRE1, MID1, MID2

Link: http://amigo.geneontology.org/amigo/term/GO:0035372
